Organism: Homo sapiens
Source: ChEA3 tissue library, cervix
Content: genes co-expressed with the factor in samples of this tissue

Co-expressed genes (300):
ZNF621, KNTC1, SLC25A36, CREBZF, ATR, AC064850.4, NAA25, DGKE, ALG10B, RBM39, RP11-30L15.4, TUT4, HERC2P9, CCNT2, EFCAB13, SREK1, S100PBP, NHLRC2, TTC14, ZNF623, SCML1, OR7E162P, FNBP4, BTAF1, BIRC6,
PMS1, CEP295, MPHOSPH9, WDR11, MON2, TAF1D, CCDC14, ATM, DDX17, SRSF10, SCO1, ZDBF2, SETD6, PTCD3, NR2C2, HPS4, OGT, OTUD3, PCNX1, REV1, RGPD8, GEN1, RP11-1070B7.3, SLC4A7, SHPRH,
RP1-315G1.1, SPIN3, TARBP1, IQCB1, SMCHD1, PTPN4, ZNF451, ANAPC5, RIF1, MRE11, SCAI, ZNF195, KCTD9P1, ZNF714, TRAF5, RP11-475E11.2, TAS2R31, CCT6A3P, WDR33, HSPA8P19, HERC2P2, MLH3, POLQ, TAS2R15P, PRTG,
PARP6, HERC2P3, TAS2R3, METTL8, CCDC144BP, PRPF39, RP11-619A10.1, ZYG11A, USP34, TTC19, ZNF207, CCDC66, DNAJC10, TAS2R4, FAM76B, U2SURP, EIF4A2, VPS13C, SLC11A2, MDM4, MARCHF6, RBM12B, RP11-578F21.1, FAN1, MDN1,
ANAPC1, DCAF13P3, SRSF2, ATAD5, NUDT13, VPS13A, CLDN20, AHCTF1, GOLGA8B, SLC38A2, CCNL2, AL354822.1, TSEN2, TRPM7, TAS2R14, WDFY2, DMXL1, WSB1, HNRNPH1, ETNK1, NKTR, MGA, PRP4K, GK5, EIF5P2,
BRWD1, SNX18P1Y, CEP95, ZNF460, RALGAPA1, RBM5, SPG11, RNPC3, PRR14L, TAS2R19, CDRT4, GDAP2, AC092881.1, BDP1, RP11-123N4.4, ANGEL2, ANKRD36, CPLANE1, THOC1, NF1, AHSA2P, TAS2R50, MCM8, DDHD1, WDR35,
RP11-107K17.2, N4BP2L2, ARID2, ENOSF1, RP4-728D4.3, FANCB, TRIM66, RP11-674I16.2, PUS7L, UBR2, PTCD2, CCT6A2P, PHB1P9, PEX1, WDR27, ZBED5, MAT2A, GOLGA2P5, SMG1P2, RP11-75A9.3, GGNBP2, FAM156A, EZH1, MRPS25, UGGT2,
LRRC37A2, RCOR3, ZDHHC17, AGO3, LRIG2, POTEI, ZNF248, RP11-445J14.1, EFHC1, SYT17, UBN2, RIMKLB, UBE2G2, RANBP2, TIA1, TTF2, ECHDC2, ARL17A, MTBP, SPICE1, TMEM161B, ZNF780A, DOP1A, NR2C1, AC011330.5,
UBR3, ZBED6, ZNF121, RYKP1, POTEF, FRA10AC1, SLC25A16, NABP1, FBXL4, SMG1P3, ERCC6L2, CHD1, SCAF11, VWDE, HECTD2, KIAA0753, CPSF6, GPR135, NCBP3, SDHCP3, CLHC1, RP11-506H20.2, CCAR1, SENP6, MACF1,
RP11-556O9.4, SMYD4, DNM1L, DMD, SCML2, LUC7L, KLHL15, CELF1, HMGB3P14, MTX3, PNPLA3, RANBP17, RP11-39E3.5, ZC3H11A, EIF3FP1, DNAJC16, RP3-408N23.4, MYO19, TCTN1, CHD9, USP24, MBTD1, CLASP2, RP11-56B16.1, VPS26BP1,
FANCD2, ZGRF1, SMG1P1, PRKDC, RNF138P1, RBM25, SLC2A11, HEATR1, SMG1, TAS2R20, RP11-568G11.4, THADA, RP11-603K19.1, PAXBP1, KRT8P39, SACS, SLC38A1, DMTF1, DNA2, CDCA7, KATNBL1P3, CSPP1, YTHDC2, METTL3, RP11-114F3.5,
ALMS1, NUFIP2, SMG1P5, IRGQ, HIF1AN, CH17-258A22.4, ALPK2, AC018463.4, ZSCAN29, HELLS, SLC25A27, RBM6, RP11-289A15.1, TOR1AIP2, EWSR1, TCERG1, SLC35F5, SNX18P25, ZNF562, GSTM3P2, ZNF572, ACKR4, PCF11, FAM227A, NEU3

Transcription factor: ZBTB37 (zinc finger and BTB domain containing 37)
